GO term: glycine dehydrogenase (decarboxylating) activity
Species: Candida tropicalis MYA-3404
Database: Gene Ontology annotations
Description: Catalysis of the reaction: N(6)-[(R)-lipoyl]-L-lysyl-[glycine-cleavage complex H protein] + glycine + H+ = N(6)-[(R)-S(8)-aminomethyldihydrolipoyl]-L-lysyl-[glycine-cleavage complex H protein] + CO2.
Identifier: GO:0004375
Parent terms: is a oxidoreductase activity, acting on the CH-NH2 group of donors, disulfide as acceptor
Aspect: molecular function
Evidence codes: IEA electronic annotation

Genes annotated directly (1):
- GCV2 (glycine decarboxylase subunit P): enables, IEA
